SLC26A6 (Homo sapiens): relations recorded in curated interaction databases

SLC26A6 interacts with ABCB8 (BioGRID) [PMID 33961781]; ABHD17B (BioGRID) [PMID 33961781]; APOL2 (IntAct/BioGRID) [PMID 32296183]; AQP2 (IntAct/BioGRID) [PMID 32296183]; ARF6 (BioGRID) [PMID 34079125]; ARHGDIB (BioGRID) [PMID 33961781]; ARL8B (BioGRID) [PMID 33961781]; ATP2B2 (IntAct/BioGRID) [PMID 28514442]; BET1 (IntAct/BioGRID) [PMID 32296183]; CA2 (BIND) [PMID 15990874]; CD79A (IntAct/BioGRID) [PMID 28514442]; CD81 (IntAct/BioGRID) [PMID 32296183]; CDC42 (BioGRID) [PMID 31871319]; ENPP6 (IntAct/BioGRID) [PMID 26186194, 28514442, 33961781]; ERG28 (IntAct/BioGRID) [PMID 32296183]; FAF2 (IntAct/BioGRID) [PMID 26186194, 28514442, 33961781]; FLOT2 (BioGRID) [PMID 26186194]; HACD2 (BioGRID) [PMID 33961781]; HRAS (BioGRID) [PMID 30639242]; IRGC (IntAct/BioGRID) [PMID 28514442]; KCNK3 (IntAct) [PMID 36012204]; KRAS (BioGRID) [PMID 30639242, 34079125]; KRTCAP2 (BioGRID) [PMID 33961781]; LAMP3 (BioGRID) [PMID 34079125]; LAT (IntAct/BioGRID) [PMID 32296183].
SLC26A6 interacts with LGALS3 (BioGRID) [PMID 33961781]; LGALS9C (IntAct/BioGRID) [PMID 26186194, 28514442]; LMBRD2 (BioGRID) [PMID 33961781]; LPCAT3 (BioGRID) [PMID 33961781]; LRP1 (IntAct/BioGRID) [PMID 28514442]; MFSD12 (BioGRID) [PMID 33961781]; MT-ND1 (BioGRID) [PMID 33961781]; MTX1 (BioGRID) [PMID 33961781]; NHERF1 (IntAct) [PMID 12444019]; NHERF2 (IntAct) [PMID 12444019]; NT5E (IntAct/BioGRID) [PMID 26186194, 28514442]; ORMDL2 (BioGRID) [PMID 33961781]; P2RX2 (IntAct/BioGRID) [PMID 28514442]; PDCD1 (IntAct/BioGRID) [PMID 28514442]; PDZK1 (IntAct) [PMID 29144123, 30126976]; PKNOX2 (BioGRID) [PMID 33961781]; PLP1 (IntAct/BioGRID) [PMID 32296183]; PMEL (IntAct/BioGRID) [PMID 28514442]; PPP6R2 (IntAct/BioGRID) [PMID 28514442]; PXMP2 (BioGRID) [PMID 33961781]; RAB35 (BioGRID) [PMID 34079125]; RAC1 (BioGRID) [PMID 31871319]; RAN (IntAct/BioGRID) [PMID 30021884]; RHOA (BioGRID) [PMID 31871319]; RHOB (BioGRID) [PMID 31871319, 34079125].
SLC26A6 interacts with RHOD (BioGRID) [PMID 31871319]; RHOF (BioGRID) [PMID 31871319]; RHOG (BioGRID) [PMID 31871319]; RHOH (BioGRID) [PMID 31871319]; RHOJ (BioGRID) [PMID 31871319]; SCPEP1 (BioGRID) [PMID 33961781]; SHANK1 (IntAct) [PMID 29144123, 30126976]; SLC15A1 (IntAct/BioGRID) [PMID 28514442]; SLC25A17 (BioGRID) [PMID 33961781]; SLC25A46 (BioGRID) [PMID 33961781]; SLC26A2 (BioGRID) [PMID 33961781]; SLC6A8 (BioGRID) [PMID 33961781]; SLC7A3 (BioGRID) [PMID 33961781]; SNORC (IntAct/BioGRID) [PMID 32296183]; TF (IntAct/BioGRID) [PMID 32296183]; TMCO3 (IntAct/BioGRID) [PMID 28514442]; TMEM128 (IntAct/BioGRID) [PMID 32296183]; TMEM201 (IntAct/BioGRID) [PMID 32296183]; TNFRSF10C (BioGRID) [PMID 33961781]; TNFSF8 (IntAct/BioGRID) [PMID 28514442]; TP53 (BioGRID) [PMID 32807901]; TSPAN10 (BioGRID) [PMID 33961781]; VAC14 (IntAct/BioGRID) [PMID 28514442]; ZRANB1 (BioGRID) [PMID 35944360].